Organism: Homo sapiens
Source: ChEA3 tissue library, osteoblast
Content: genes co-expressed with the factor in samples of this tissue

Co-expressed genes (300):
USP39 EFTUD2 MCM2 DENND1C TRAP1 BAG6 EEF1A1 PRPF19 RPS17P11 POLDIP2 XRCC6 EIF4A1 MTHFD1 LPAR3 GTF3C5 NLRP3 OR7E11P GAPDH GOT2 CLPSL2 PRMT5 CASR GRHL3 CCDC86 TBL3
PSMD3 GEMIN4 UTP4 RFT1 NUP88 SMARCB1 TUBB4A UBB EEFSEC NUP93 PPP1CA PA2G4 ELAC2 FARSA CCT7 FMNL1 ACAD9 APEH MCM5 AC243790.1 PES1 DEFA8P SLFN13 POLE3 F11R
TUBA1B RUVBL2 RPL7L1 TMEM215 PRPF6 RPA1 MCM7 EIF4A3 ILF2 GINS1 RAB39A NLE1 SF3A3 NOC4L TUBB4B HDGF NEK2P2 SNRPA CDK4 EHD4 EZR HASPIN ZDHHC22 ARAP2 NUP85
LRRC20 UQCRC1 FAM163A CPVL YWHAE IFRD2 PUF60 NPFFR2 MRPL49 EEF1G EIF3D XXBAC-BPG181B23.6 DMBT1 ITPRIPL1 QARS MCRS1 SUV39H1 DDX19B GATB IL2RB MCM3 RP11-544M22.13 PSMF1 MRPS2 DEFA9P
CCT3 ERAL1 LARGE2 JPT2 APEX2 GABRD NELFE TP53 MLH1 NELFCD PRKCQ CLDN5 PDCD2L RTCB SHMT1 THOC3 PGAM5 POLD2 POLR2D CKMT1A ACOD1 PRMT1 ATIC FOXA3 INPP5D
TUFM TNFRSF8 KATNB1 TUBGCP2 FANCG SENP3 MRPL37 ORC1 MX1 TOE1 RALY SINHCAF SAE1 RACK1 PTMA PSME3IP1 JUP DDX28 HPCA ALOX5 GART PKM ZYG11A UNG NFYC
ADSL RUVBL1 RCL1 HCK SLC43A3 PDE2A HPCAL4 PPIA UCP2 FAM169A AIF1L NRG2 FOXRED1 SNRNP40 RSAD2 CAPG CADM4 PFAS FDFT1 OR2B2 PPY ILRUN TUBG1 YJU2 MERTK
SZRD1 COPZ1 EIF4A1P10 SAMM50 IMMT RPS6KA1 KARS1 PRIM2 GRWD1 OAS2 NIPSNAP1 C12orf43 FASTKD4 XRCC5 NUP210 USP18 USP11 DDX56 RFWD3 GINS4 VPS33A THOP1 MICB NCAPD2 DNAJA3
PIK3R5 IL20 NCAPH POLA2 ODC1 NCAPD3 AHCY APEX1 CDCA7 AC092570.3 CYB5B RANGAP1 DDX39A CCT2 FKBP4 ATP5F1B TUBA1C HMGA1 MACROH2A1 MED27 NSFL1C RPA2 MRTO4 HMGB3P6 SHKBP1
GPS1 METTL2A DCTN2 PSMD13 NUDC THEM6 RBM42 PCIF1 STIP1 CDT1 TTI1 ALAS1 TK1 CCL8 CDC6 GTPBP6 SDHA SPINDOC ABI3 NMT1 DLST NRGN PPP2R5D NDUFV1 BYSL
LIG1 ACO2 IFNLR1 RP11-507D14.4 CHMP1A ST8SIA6 MACROH2A2 IMPDH2 MYBL2 NOP14 PUDP KCNAB3 RP11-5P18.10 ETV4 RAB1B U2AF2 WDR46 CCL4 SMYD5 NKX2-6 EIF4A1P2 NRM TNIP1 WDR76 DRD2
FN3KRP RP11-284B18.3 EFNA1 SNX17 IP6K1 CWF19L1 PKN3 ACTR1A TOP3A KLHL23 SGTA DEFA11P MYRF SLC25A5 CYP2S1 ACD PPIF HID1 ATP6V0D1 WWC1 WRAP53 TMCC3 SLC37A4 PLK1 PLS1

Transcription factor: SOX7 (SRY-box transcription factor 7)
